# Hnf1a (HNF1 homeobox A) (part 2 of 4)

Organism: Mus musculus
Source: TFLink, small- and large-scale evidence

Targets, continued:
Tfcp2l1, Cyp2c29, Ubqln2, 2010109A12Rik, Mcfd2, Bcan, Klc4, Unc13d, Tmcc1, Fam219a, Anp32e, Lvrn, Htra1, Cyp1a1, Lpar3, Nedd4, Myo1g, Gas2l2, Coq2, Rbm44, Zfp598, Rnf10, Pnkp, Rbm4, Ndel1,
Me3, Tmem108, Ostm1, Popdc3, Nfe2l3, Tbc1d9b, C1qtnf4, Rpl17, Taok1, Nudt11, Thoc6, Dync2i1, Hey2, Cox7a1, Gata1, Gadd45b, Gcc1, Gpa33, Nrg1, Cox16, Slc2a3, Zfp451, Ndufaf7, Pomp, Gm13889,
Syngr1, Gm20662, Grb2, Dhx33, Tnfrsf11a, Nub1, Slc28a1, Hacl1, Bsx, Shc4, Cygb, Opn4, Pgpep1, Thap12, Trnau1ap, Hgh1, Irs4, Kdm4b, Fbxl12, Ramp2, Tnc, Hnrnph3, Gm8108, Rpl31, Adamts14,
Mtnd5, Fam199x, Mcl1, Tgs1, Pomt1, Cpd, Ttll4, Tex2, Hipk3, Dctn4, Rap2a, Slc38a11, Rcan2, Cped1, Ap1m1, Ano1, Kcnt1, Ggh, Snx22, Sf3a3, Rcor2, Crabp1, Ccdc61, Snapc5, Med6,
Mx1, Ropn1l, Calcr, Fignl1, Trabd, Vps50, Klhdc2, Abtb3, Ifrd1, Nup50l, Senp1, Nelfe, Adgrg1, Cystm1, Prrt3, Lclat1, Mixl1, Ush1c, Zfp382, Prkab1, Apeh, Zfp467, Dok1, Me1, Fhdc1,
Lefty2, Tspan12, Galr2, Abca1, Sec23a, Dlgap5, Mef2c, Tom1l1, Rab33a, Zfp593os, Slc4a3, Brwd1, Cadps2, Snrnp70, Slit1, Isg20, Hcn1, Josd2, Mogat1, Fam185a, Dcaf15, Ngly1, Jcad, Hapln3, Fmn1,
Mrps15, Eif4ebp2, Ikzf2, Sacs, Scamp3, Ncam2, Trim12c, Rab7, Rab40c, Fbxl3, Vps4b, Krt1, Klhl7, Coq10b, Amn1, Fam171a2, Prdm8, Gpr149, Ctbs, Slc35c1, Anks1b, Hrh2, Wdr45b, Cxxc5, Itgal,
Wdr38, Rec114, Fblim1, Mark3, Kif1a, Rab3d, Arhgap24, Hilpda, Plcxd1, Obscn, Mcm4, Eif3g, Hcfc1, Prkaa1, Map3k8, Marchf6, Il17a, Cdk6, Pex3, Rtn4r, Ddx17, En2, Icam5, Timm8a1, Pus1,
Zbtb2, Jmjd6, Rassf1, Frs3, Rrp1b, Rev3l, Mreg, Lin7b, Synpo, Tgfbi, Tle7, Mnd1, Pfas, Mfap5, Adcy4, Timp2, Kat2a, Magel2, Trmt6, Uqcc4, Tnfrsf13b, Ppm1h, Slc36a1, Clic1, Mamstr,
Noxa1, Syn3, Ccdc12, Zfp473, Mlh3, Pdf, Mob3a, Armc10, Sgpp1, H2bc21, Pi4kb, Zfp933, Atp6v1c1, Ptbp3, Snx21, H1f0, Rprd1b, Lysmd2, Gbf1, Gorasp1, Kcp, Cdc42, Nadk2, Btbd9, Dbndd2,
Zfp46, Zswim1, Pacrgl, Gpc3, Bmp1, Zcchc7, Htatsf1, Tpm2, Zbtb41, Rpl35, Cib1, Nup50, F8a, Rnf139, Recql, Mtf1, Antkmt, Fam162a, Lonp1, Vcf1, Vrtn, Wipi1, Gm773, Rdh10, Ado,
Ttc8, Odf2l, Nipal1, Lpar1, Prpf4b, Fads6, Slfn3, Ccdc127, Nsmaf, Rab2b, Osbpl8, Foxr1, Yod1, Glyr1, Adam32, Map7d3, Oxr1, Adcy10, Dctpp1, Tmem8b, 1700102P08Rik, Purg, Uhmk1, Lamc3, Hist1h2ap,
Ralgds, Pcsk6, Trmt5, Slc35e1, Imp4, Slc22a20, Mfn1, Col5a3, Scml2, Napepld, Mdh1, Aldh1a2, Dele1, Lmod2, Kpna1, Dpf3, Naa30, Lcor, Rab11fip2, Krt86, Lenep, Smarcd2, Rapsn, Tle3, Pfdn2,
Ptpa, Samd11, Nrp1, Sync, Tmem201, Rpgr, Tas1r2, Zcrb1, Sra1, Tbc1d22b, Spats2, Birc5, Kmt5c, Ddx49, Arhgef12, Ddx21, Fam169b, Gli2, Clcn1, Klhl35, Etfbkmt, Hoxc8, Plekhm1, Fut8, Ccdc85a,
Ring1, Slc12a6, Fam89b, Smarce1, Otud7a, Rab5c, Igsf5, Mxd3, Copb1, Vrk2, Capn5, Med27, Efna5, Dll3, Cd2, Ilf3, Cdcp2, Ccl20, Jag2, Umps, Stxbp5l, Sgcb, Cpeb4, Smad9, Pth2r,
Cnot8, Flna, Rtca, Rab3a, Flnc, Vamp5, Relt, Adam9, Lamc1, Hmgb2, Ggps1, Tyw5, Tspan1, Aftph, Patl2, Tbc1d8, Gm10401, Prss52, Arhgap27, Ttll11, 2700049A03Rik, Slc6a12, Mettl9, Hspb1, Uqcc2,
Ttc39c, Siae, Per1, Zfp956, Adrb2, Fancg, Rasgef1a, LTO1, Pou2f1, Ak3, Trpm6, Plcb2, Il12rb1, Cyp20a1, Zfp322a, Pigk, Dennd1b, Vps37d, Stard5, Irf2bpl, Dhx8, Ino80d, Jakmip1, Stk16, H2bc7,
Npy, Actl6b, Fez2, Tnnt3, Serpinb6a, Tmem120a, Traj9, Slc29a4, Cbfa2t3, Tmem171, A130057D12Rik, Hes6, AY074887, 4921513I03Rik, Gm16253, Phf21a, Pygo1, Fut7, Kifc1, Plekhm2, Hdac5, Optn, Atp2c2, Flcn, Ormdl2,
Mrps27, Cyp2e1, Kcnk6, Bicdl2, Kcnd3, Dnah7a, Rnf115, Zfp292, Nrg2, Orc4, Agps, Mansc1, Brpf1, Ptdss2, Paqr4, Ndufs4, Sft2d1, Arv1, Tmcc3, Ndufaf5, Dhx32, Pepd, Tfap2e, Zbtb45, Ntsr2,
Stxbp2, Mtrex, Dpysl5, Fgf21, Tssk1b, Erc1, Slc6a20b, Zbtb7b, Septin8, Rexo1, Ncf1, Slfn9, Gatad1, Rasl10a, Shisa4, Tax1bp1, Fbn2, Prokr1, Hyal1, Stmnd1, Sertad3, Marchf2, Col10a1, Carm1, Hypk,
Plcb1, Slc19a2, Zbtb38, Cyc1, Msl1, Tubb2a, Duoxa1, Nkx1-1, Krt72, Brd3, Tctn3, Nudt10, Eif3f, Spag9, Fgd4, Tent4b, Mfn2, Gdf6, Gm11116, Atp5me, Lamtor3, Siral2, Epha6, Ago4, Rbm47,
Ghrh, Wdr33, Gm21863, Pigx, Adamts17, Rfc3, Drosha, Rnf214, Mrpl49, Lzts1, Nap1l4, Snapin, Gmip, Wdr75, Zdhhc20, Poldip3, Tns1, Mib1, Coxfa4l3, Tada2b, Nek8, Nsun7, Itgb1bp1, Apbb1, Serinc4,
Chmp4c, Rbm12b1, Eny2, Ints6l, Phip, Acad9, Sirpa, Ccnb1ip1, Pex5, Supt6, Ube2t, Slc9a6, Dio3, B2m, Zfand4, Cck, Ipo13, Cyyr1, Jade3, Nisch, Ism2, Acvr2a, Cryaa, Wdr24, Rpl39l,
Camk2g, Cnot6, Slc25a27, Fhad1, Gm28053, Tbc1d1, Kansl1, Gramd2b, Tbc1d9, Wdr41, Xrn1, Rabggta, Ldlrad3, Tex48, Zswim6, Tbc1d15, Psmf1, Gm17387, Ptpn3, Nr2e3, Paf1, Srcap, Mpp3, Poln, Nol9,
Nox4, Kiss1, Pde7a, Gosr1, Gprin1, Gemin6, Tnfaip1, Jpt2, Ift52, Ubl7, Usp8, Tmpo, Galnt10, Slx4, Rin3, Farsa, Pdlim7, B230307C23Rik, Rnf213, Mapk15, Med7, Tbc1d25, Rnf13, Mrps12, Krt81,
Efcab15, Cyb5rl, Filip1, Gm9949, Ccdc66, Asap1, Gtf2i, Tex264, Cdc42bpa, Pdzd11, Hoxb1, Egr3, Abcb10, Clock, Gpx7, Csrnp1, Rad18, Dhrs7b, Ktn1, Chrna10, Camk1d, Stk32c, Myog, Dnajc6, Ippk,
Alg11, Kpna3, BC024978, Vwa3b, Vac14, Uba3, Tpp2, Nlrp5, Rab30, Mdn1, Rsbn1l, Phldb2, Fnip1, Mthfd2l, Cfap97d2, Rer1, Zfp101, Cacng8, Celf5, Actb, Ep400, Hnrnpul1, Gm826, Atxn7l2, Cox10,
Entr1, Lrrc59, Glt6d2, Zp3, Spmap2l, Abhd5, Ift54, Gng7, Pard6a, Cycs, Tnrc6a, Zfp142, Ankrd12, Nt5c, Gipc1, Cdc5l, Cracr2a, Srrd, Slc39a3, Nova1, L1td1, Trappc9, Scaf1, Mettl16, Terf2,
Spef2, Tafa3, Spdya, Adap2, Cd2bp2, St6galnac2, Lpin3, Skic2, Pla2g12b, Snx1, Hpca, Naa10, Mgst2, Nlgn3, Gm8206, Shank1, Ppt1, Coa6, Trap1, Ccdc81, Ptprn2, Micall1, Pgbd1, Sdha, Spice1,
Rps6ka1, Nkx6-1, Me2, Kcna3, Frg2f1, S100a4, Mims1, Slc9c1, Champ1, B4galt2, Oplah, Ung, Epb41l4b, Slc12a4, Srsf7, Dalrd3, Srek1ip1, Zbtb14, Hs1bp3, Ikbkg, Dis3, Gas1, Lrrc52, Avp, Zpr1,
Lsamp, Man2b2, Ptk2b, Gk, Nlrc5, Tmem151a, Eml1, Mogs, Zfp747, Scn3b, Chd8, Kri1, Qtrt2, Uqcc1, Fam13a, Atg7, Pak6, Ggn, Fdxr, Slc7a11, Gpi1, Igdcc4, Trav6-3, Slc7a6, Rhof,
Mlkl, Or13d1, Sigmar1, Smndc1, Fam229b, Adat1, Anapc13, Sgcg, Nploc4, Tsc22d4, Cntrob, Prdm1, Furin, Dmxl1, Septin10, Cpa5, Pex12, Or2w3b, Ceacam18, Pkp3, Coa7, F10, Ccn1, Abca4, Aldoart2,
Scube3, Ttc21a, Pnkd, Lrfn1, Tcap, Crp, Ndufb6, Psmg1, Rasd2, Camsap1, Rundc3a, Pus3, Klhdc1, Hnrnpk, Ino80c, Castor2, Psma8, Tubgcp6, Grin1, Psmd6, Sowahc, Apobec2, Arl16, Tmem120b, Ambra1,
Gabra5, Izumo4, Mvb12b, Ddx25, Ffar1, Hlx, Pcyt1a, Cela1, Bcl9l, Fbxo32, Tmc5, Nsun6, Mrpl18, Gpx1, Eif5a2, Asb17, Nxt2, Fan1, Rd3, Hook3, Kcna1, Adgra2, Nthl1, Bloc1s1, Ercc3,
Gm49948, Dhx40, Depdc1b, Marchf9, Vps52, Mrap, Rock2, Pik3r4, Osgepl1, Treml6, Col19a1, Chek1, Hmgb1, Barhl1, Wdr95, Ppip5k1, Cpt1b, Vwa7, Ptk2, Stac, Vwa5b2, Gpr50, Nckap1l, Wfdc6b, Usp2,
Hoxc13, Fign, Tbl3, Il10rb, Mthfd1l, Patz1, Enho, Prxl2b, Mrpl9, Kctd5, Nrm, Pts, Abcf2, Socs6, Ttll8, Tfeb, Haspin, Slco4c1, Ttll5, Zdhhc2, Bicd1, Mrps26, Abcd3, Acer1, A730071L15Rik,
Scyl1, Dennd5b, Lrfn2, Txnrd1, Eif2ak3, Abhd15, Cep89, Ccdc174, Cep295nl, Ascc1, Sp140l2, Adam22, Vsig10, Chek2, Pprc1, Atp11c, Cd47, Wnt5a, Fbrs, Hspbap1, Dgkz, Tdg, Heg1, Dnaaf5, Smurf2,
C2cd5, B9d1, Psma4, Sack1a, Cyp1a2, Hacd2, Noc3l, Fam50a, Elmod2, Pmvk, Racgap1, Atp11a, Urgcp, Mtcl2, Ggt5, Slc25a25, Gm266, Spop, Arpp21, Zfp92, Atrn, Rhbdf2, Mmachc, Rala, Pold4,
Maoa, Gatad2a, Arhgap4, Cmah, Clec16a, Fgd2, H2-Q6, Crip1, Pecr, Rpl18, Fbxl8, Klhdc4, Dcun1d1, Ruvbl2, Chac2, Nsl1, Tmem35b, Nars2, Ctnna2, Cmbl, Hunk, Chmp4b, Dglucy, Acp1, Cct2,
D930048N14Rik, Gm28557, Pex13, Ly6l, Calb2, Fam3c, Mtcl1, Hspa2, Uvssa, Tnfaip3, Dnai4, Rxfp4, Krtap9-21, Dennd4c, Mrpl54, Clic5, Prr12, Rex1bd, Txn1, Paip2b, Casp4, Ndufb2, Tspan9, Meig1, Atg4b,
Matn3, C1ql4, Snrpa, Smarcd1, Parvb, Zc3h18, Gm9958, Cdca7l, Dhrs4, Klk1, Foxn2, Dao, Zfp36l1, Emc6, Tmem230, Dhcr7, Ndufaf1, Edem1, Ksr1, Xkr5, Abhd17c, Usp4, Dipk2a, Faap24, Zfp958,
Dcaf11, Eno4, Slco2a1, Ago1, Clpb, Zc3h3, Kdm6b, Synj1, Ndufv1, Ttll10, Phldb1, Ndufs8, Gm27029, Mapk8ip1, Cdkl5, Lrch1, Nkrf, Slco1b2, Tmem101, Neurod2, Phospho1, Sgtb, Sftpb, Sap30, Cpne6,
Isg20l2, Rnf220, Dnai2, Insm1, Tmem270, Mageb3, Plpp4, Arhgap8, Amt, Zfp825, Tmem38b, Mchr1, Nbn, Kiz, Ccdc138, Srms, Hspa9, Cd8a, Noazfp, Tubd1, Crb3, Cebpd, Slc1a1, Prodh2, Ddah2,
Eif3a, Zbtb6, Cdcp1, Prkaca, Map9, Gpr146, Gng4, Gnb4, Ppa1, Nbeal2, Slc39a9, Fam90a1b, Mlf1, Mafg, Rab28, Gulp1, Zfp957, Mms22l, Btf3l4, Rrp36, Agpat2, Trappc2, Per3, Lmnb2, Sqor,
Dusp10, Nipal3, Tnks, Inpp4b, Tuba1b, Ints3, Ahi1, Prss38, Nf2, Chd1, Tigd3, Snhg16, Ppp1r3d, Klhl22, Slc38a7, Csf2rb, Psmd4, Als2, Tshr, Mc1r, St6galnac5, Cercam, Psmb4, Adam10, Ccnk,
Ccdc126, Gng5, Sytl4, Ndufb3, Vps33b, Plod2, Map4, Arid3b, Atat1, Nrg4, Rps6ka4, Asrgl1, Osbpl7, Haus5, Ankrd26, Glra1, Tmtc2, Tmem145, Ccdc107, Zfp819, Haghl, Pdgfc, Rufy2, Kcnn2, Nuf2,
Zfp777, Atp5f1b, Nim1k, Hnrnph2, Nfe2l1, Trpa1, Mon1a, Sdc4, Atf4, Serpinf1, Otud7b, Wdtc1, Gabrq, Sh3bp1, Denr, Abhd11, Zmym3, Spag5, Parn, Eif4e, Anln, Zmynd19, Insc, Fasl, Rab23,
Harbi1, Mllt10, Ttf1, Kat6b, Gm5468, 1700128F08Rik, Nmnat2, Dlgap1, Sycp2l, Hapln4, Saysd1, Pde4c, Hoxa11, 2010315B03Rik, Cox20, Prss53, Yaf2, Sirt2, Tsr1, Prmt3, Gm21981, Jhy, Arl6ip4, Noct, Serhl,
Megf11, Slc27a2, Ythdf2, Pdap1, Capn2, Por, Rps7, Syt11, Notch3, Bcl11a, Cript, Hvcn1, Ldaf1, Ncbp2as2, Gstt3, Best1, Pcyox1l, Cdh16, Supt3, Muc4, Elac1, Grap, Gm11214, Prune2, Mrps11,
Gnl1, Cdc16, Zbtb35, Cers5, Hnrnpdl, Crybb2, F7, Gmds, Echdc2, 2310022A10Rik, Txnip, Fbxo44, Cd6, Cpa1, Itgb4, Gjd2, Zmym4, Naa38, Mfap2, Hpcal1, Samd9l, Dnaaf10, Slc72a1, Rplp0, Cep170,
Crip3, Rnpc3, Col8a1, Dapk1, Tspan17, Sh3yl1, Spi1, Gmnn, Crygf, Wdr47, Efcab6, Trpc6, Ttc23l, Zfyve26, Zfp329, Itgb3, Ssh1, Ngf, Cdc26, Tcta, Wdcp, Urad, Taf1c, Cby3, Gpat4,
Oasl1, Naa35, Sirt3, Nfkbib, Kyat3, Dda1, Clta, Dnm2, Tekt2, Dpf1, Mroh5, Tmem267, Pigv, Nbl1, Hgs, Stab1, Ldb3, Prss35, Themis, Nmur2, Nuak1, Psmb3, Psd4, Ebf2, Klf8,
Herc3, Cfap46, Cnbp, Zkscan16, Slc39a1, Qng1, Cep85, Cdh23, Thada, Rhot2, Lars1, Aco1, Klhl11, Pfn2, Prdm9, Prpf8, Veph1, Cbll1, Eif3l, Pdgfrl, Tm9sf4, Irgq, Fem1c, Rcc2, Ash1l,
Elp4, Selp, Proc, Rab4a, Prss47, Rtn4, Igf2bp2, Cirsr, Fbln2, Prkci, Rbm39, Nup205, Rxra, Nxf1, Rapgefl1, Rac1, Ngb, Ube2e2, Arhgap31, Syn1, Cryzl1, Eif3j2, Tor1b, Bub1b, Arcn1,
Gipr, Cdkn2c, Slc10a4, Sec13, Rexo5, Skic8, Zswim4, Syt12, Aplp2, Pick1, St7l, Syngr4, Tm4sf5, Cyp39a1, Cfap206, Stam, Intu, Pkdrej, Tns3, Aplnr, Angel1, Hps1, Prob1, Gm9821, Tgoln1,
Inpp1, Kcnma1, Tmem33, Thap1, Snx24, Tinagl1, Mphosph8, Ppp1r9a, Tia1, Pfdn5, Gm42688, Gle1, Npffr1, Apobec3, Prr33, Sirt4, Dennd4b, Mcf2l, Cacna1b, Tsga10, Flot1, Taf9, Eef2k, Fxyd1, Slc2a6,
Matn2, Gxylt2, Mrps35, Zfp580, H2bc27, Atp6v1b1, Prkcq, Sec16b, Stk26, Gstt4, Dolpp1, Macf1, Bpifb5, Zfp410, Nr1d2, Prdm2, Spata2l, Tsr3, Tmem255a, Btf3, Tbx10, Pax3, Otud3, Slc39a7, Fam32a,
Tbcd, Supt16, Ptpru, Tmem132c, Tmem114, Olfml3, Frmd4b, Elmo2, Hkdc1, Dennd10, Hand2, Thrb, Rabl6, Mtmr11, Mettl5, Pbx2, Tamalin, Wdsub1, Rasgrf2, Ppp1r26, Cdkn1a, Bag1, Fbxo38, Bambi, Dip2a,
B3galt1, Ddx18, Cdk17, Hic2, Ebag9, Snx9, Camk2n1, Tmem217, Slc27a3, Cdh24, Carmil2, Gsto2, Suclg1, Ttc39a, Ing5, Vegfa, Ifnl3, St8sia5, Fam241a, Fuom, Loxl4, Copz1, Slc2a8, Pafah1b3, Spmip7,
Selenom, Serpinf2, Hic1, Thbs3, Anapc11, Sp6, Btbd8, Pym1, Serp1, Bag2, Apoa5, Dnm1, Syt3, Clgn, B4galnt1, Dsn1, Il12rb2, Arsg, Trp53i13, Samd13, Madcam1, Bik, Trp53inp1, Arl10, Porcn,
Ncstn, Lypd6, Limd1, Cdc7, Derl1, Hoxb9, Isca2, Hsf5, Ndufaf8, Tmem39b, Gm9922, Mcmdc2, Alg14, Hip1r, Chrng, Blnk, Ankrd28, Itpa, Pgd, Ccnl1, Nol7, Slitrk2, Odad2, Zfp64, Ly6g6g,
Scrn2, Foxk2, St8sia2, Wipf2, Ltv1, Tmem132e, Dhrs13, Herc4, Cox15, Slc4a1, Farsb, Uxs1, Gphn, Thsd7b, H2aj, Srp72, Llgl2, Eef1akmt3, Bcl2l2, Notum, Fli1, Togaram2, Edf1, Washc2, Polr1e,
Slc16a13, Misp3, Hspa8, St6gal2, Abca7, Ffar2, Tlcd3b, Zfp28, Gm10308, Tubb3, Ppt2, Nup210l, Fzd9, Msx1, Klhl14, Cpne4, Cyth4, Pttg1, Serinc5, Utp18, Pla2g12a, Riok2, Ppp1r42, Ncdn, Cabp4,
Med24, Asz1, Ttc21b, Plekha3, 1700020N01Rik, Ercc6l, Sema3c, Trank1, Pum2, Stap1, Lbx1, Adad2, Man2c1, Lage3, Fgf14, Reep6, Ckap4, Lancl1, Lrrtm3, Gdf2, Gipc2, Cartpt, Med20, Fscn1, Brcc3,
Slc43a2, Etaa1, Capstert, Mcee, Xrcc3, Pcbp3, Speg, Cacng4, Sgpp2, Usp16, Mapre2, Fgd1, Pim2, Atp6v1a, Nanos1, Derl3, Krtcap2, Tmem248, Ap4b1, Tent4a, Pdzk1, Sdhc, Ckm, Srsf4, Synj2bp,
Hs3st2, Fgf1, Zswim3, Zfp174, Naglu, Dusp1, Srgap2, Arb2a, Arid3a, Trp73, Fam3d, Guk1, Xpr1, Polr3c, Ddx50, Aloxe3, Atp1a3, Klf15, Ndufa12, Grina, Gm9817, Erp29, Med4, Tram2, Eif1ad,
Cdiptos, Tert, Fem1b, Gapdh, Cgnl1, Slc38a2, Gcnt7, Med30, Rtbdn, Ube2i, Ibtk, Tfe3, Rnf112, Adam17, Cdk5r1, Mpzl1, Gm10645, St13, Sf3b3, Mrap2, Kcnn4, Mafa, 4930523C07Rik, Galr1, Clspn,
Nsd2, Rpl24, Herpud2, Slc37a3, Ino80e, Scube2, Adamtsl2, Cep68, Col6a6, Snrpa1, Timm10, Ctsb, Gtf2h4, Nr2f1, Tpra1, Zfp704, Pknox1, Chst3, Tmem220, Cysrt1, Macroh2a1, 4930519P11Rik, Czib, Xkr8, Tsks,
Edaradd, Zhx3, Cdc42bpb, Armh3, Ptprt, Kif7, Sidt1, Jade1, Med12l, Tex29, Tollip, Ndfip1, Klhl6, Arhgdib, Itpka, Morn4, Tmem60, Igfbp5, Unkl, Gramd1c, Adar, Frs2, Rwdd1, Pih1d1, Tmem216,
Zfp664, Ctdnep1, Fbxo17, Helz, Tacr1, Kit, Bbs1, Pigb, Tedc2, Kat2b, Fndc10, Itprip, Magoh, Itga7, Proz, Ptprm, Unc119b, Pdxp, Ankrd54, Fosl1, Tsfm, Nudt21, Krtap4-21, Myl10, Cyp24a1,
Th, Sdk2, 4930550C14Rik, Hck, Cblc, Nr0b1, Dlg4, Vps54, Slc35a4, Rnf157, Stag1, Rif1, Ccdc152, Wnt16, Ppp4r4, Sav1, Ddah1, Fam72a, Noc2l, Map2k7, Supt5, Haus2, Ly9, Dstn, Bmp6,
Srm, Eif1, Syt9, Rbbp8, Mtmr6, Ccdc77, Hopx, Stpg3, Pnrc2, Irx1, Plekhj1, Lef1, Tdrd5, Mgp, Rab3b, Ptges2, Parvg, Wdr13, Map3k10, Poglut1, Chrna3, Unc45a, Cnpy4, Bche, Grwd1,
Cdyl2, Ces2f, Slc67a2, Rbbp5, Mpped1, Dlg3, Rflna, Nags, Dpp10, Stoml2, Hectd2, Ap2m1, Keap1, Agfg1, Abcg5, Dvl2, Nckap5l, Tcf12, Blvra, Asic4, Morn5, Gm14180, Ttbk1, Rps23rg1, Kcnk15,
Clec10a, Zfp655, Tax1bp3, Rspo3, Vdr, Rnf207, Sart3, Prkag3, Psmd3, Golph3, Cyb561a3, Ubqln4, Akap1, Polh, Calm1, Gm10295, Rbbp9, Atg101, Tmem82, Cdc42ep3, Zswim8, Foxa2, Pgls, St6gal1, Dppa5a,
2810021J22Rik, Phtf1, Fhod3, Arap2, Spsb4, Zfp942, Fut9, Mterf3, Rnf24, Uhrf2, Lats2, Kat7, Acvrl1, Gpr37, Pard6b, Eps15l1, Tbx18, Dleu7, Lhx4, Eef2, Rasal2, Igf2r, Nav1, Ssr3, Alpk2,
Kcnt2, Kdelr2, Plekhd1, Krt78, Psmc4, Dna2, Tspyl1, Gm9758, Pde1b, Dusp11, Zc3h10, Lgals8, Syf2, Pmaip1, Vps53, Ptpn6, Tubb2b, Gfus, Polg, Pgm1, Gabra1, Hes2, Chad, Spata20, Kcnj12,
Pcsk2, Dera, Pdzd7, Ttc39d, Kiss1r, Hps6, Hoxa2, BC024139, Prpf31, Exd1, S100a6, Ninj2, Rassf2, Uqcrq, Ppp1r12c, Cables2, Dapk2, Pdhx, Snap91, Slc8a3, Gscdt, Bcl2l14, Tmem259, Kl, Necap2,
Stau1, Ang, Fgfr1, Ppp6c, Ap3m2, Gm136, Polr1h, Grb10, Adam2, Coq4, Sepsecs, Fahd1, Ltb, Mlst8, Fgf18, Dnajc3, Lin52, Dhdds, Ppa2, Ccdc24, Dnajc5, Onecut1, Sf3b2, Eloc, Galnt16,
Slc12a3, Ccnb3, Rpl5, Stk4, Ncapg2, Tceanc2, Krtap19-2, Stk31, Fam13c, Pbx4, Ftcd, Ankib1, Commd7, Laptm5, Gtf2f1, Ptms, Inpp5f, Sqle, Crls1, Ppp2r2d, Prkar1b, Arnt, Ube2c, Grik3, Ranbp17,
Ldlrad2, Cbr2, Sco1, Nopchap1, Nup85, Ttk, Klc1, Reln, Creb3l3, Pemt, Otud4, S1pr5, Galnt2, Traf1, Catsper2, Brsk1, Celf4, Sdsl, Klc2, Mia3, Lsm4, Prim2, Dnali1, Polr3k, Pank3,
Rapgef2, Orm2, Ranbp1, Nckipsd, Ccdc7a, Rps12, Ptpn4, Xrra1, Rap1gap, AK157302, Pls3, Trappc2b, Etv6, Fam20a, Usf3, Slc39a14, Shisa7, Jmjd1c, Higd2a, Mfhas1, Rsrc1, Trak1, Mrfap1, Polg2, Spg7,
Alx1, Krtap22-2, Cdipt, Hsd17b12, Chl1, Zbtb8b, Mtmr4, Rad23b, Zfp995, 4930402K13Rik, Nvl, Slc68a2, Eva1c, Stip1, Btd, Pcsk5, Alas1, Aldh1l1, Frmd6, Rps6ka5, Slc41a1, Suv39h1, Rab31, Hs2st1, Acot10,
Lrp10, Rcbtb1, C130032M10Rik, Pygo2, Myo6, Plaat1, Nr4a2, Plin5, Atf6b, Ltbr, Mtus1, Elob, Urb1, Rnf121, Slu7, Hoga1, Mul1, Hsd17b8, Aire, Irs3, Taf4b, Sipa1l3, Gm10135, Tmprss12, Hars2,
Ramac, Surf1, Samd12, Tti2, Cnmd, Sspo, Cx3cl1, Nrbp1, Kars1, Hsbp1l1, Sirt7, Gpr19, Mucl3, Pcbd1, Adrm1, Anapc15, Maea, Copg2, Ipp, Dnajb5, Cyp2d9, Fgf15, Dkk2, Nol3, Med25,
Marf1, C2, Dlx1, Cul4a, Pagr1a, Hdac11, Fbxo40, Qtrt1, Efcab3, Vsir, Rasl12, Lztr1, Slc25a43, Snx6, Arhgap42, N4bp3, Hoxd8, Zfp458, Wdr72, Gsdme, Nnmt, Arhgef15, Samd1, Farp2, Psmd2,
H2bc14, Bcam, Cops7a, Cyth1, Vax1, Hars1, Btbd1, Slc9a8, Cfap184, Sardh, Rtl8c, Pde5a, Usp49, Nop16, Nfasc, Tatdn3, Dydc1, Stat5b, Rfc4, Irs1, Gm13090, Tgfb1, Degs1, Mei1, Mtmr2,
Ubac1, Rarres1, Apom, Fam169a, Dgka, Dmrt2, Wfdc8, Shisa9, Pxdc1, Slc35b3, Slc22a4, Tmem242, Pcgf5, Tbx1, Ccnd1, Tlr2, Fbxo39, Zfp711, Aldh1l2, Ccdc13, Gm11168, Trav13n-4, Adora2b, Itgb3bp, Zbtb1,
Lemd3, Icam1, Scara5, Mospd2, Xpo4, Meis2, Upk2, Rccd1, Ccdc15, Aida, Spo11, Ntan1, Cgref1, Oxct2a, Arpp19, Pdcd2, Pusl1, Dand5, R3hdm4, Actr10, Fbxo33, Klhdc10, Rev1, Arhgef38, Nxph2,
Rcl1, Hoxc9, Asxl1, Arrb1, Ido2, Hook2, Cdk5rap3, Vps4a, Dok7, Phax, Ntng2, Plxna3, Cd200r1l, Rnf181, Fasn, Timcc, Fam167b, 6430550D23Rik, 4933427D06Rik, Pycr2, Dsel, Fezf2, Irf1, Cyb5r3, Sh2d6,
Ckmt1, Gcgr, Mettl23, Unc5cl, Tmem200c, Mfap1a, Ddi2, Tpm3, Ppp1r36, Zscan26, Tbc1d22a, Ankrd44, Ube2s, Gatad2b, Hdgfl1, Ccdc17, Ogdhl, Mis18a, Accsl, Ptpn1, Nudt18, Cep126, Bbx, Ssbp2, Eci3,
Mfsd8, Avpi1, Ksr2, Six2, Lurap1, Specc1l, Cyp4b1, Tap2, Cplx3, Mob4, Mavs, Nudt5, Cd151, Ceacam2, Scd2, Gm20431, Ttr, Vti1a, Cd8b1, Tmeff1, Adam12, Cntnap5b, Usp53, Gm6871, Tjp2,
Bclaf3, Dscam, Nav3, Fam135b, Them6, Rps17, Smdt1, Pms1, Sp5, Abca2, A530084C06Rik, Prox1, Aph1a, Gabre, Mxi1, Acy1, Vgll2, Pfkl, Foxred2, Reep5, Ten1, Ap1s3, Rad51d, Trim46, Sox30,
H2ac21, Adgrl3, Ttc4, Wdr86, Zfp523, Kmt2a, Kin, Kif18a, Zfp24, Gatc, Mapkbp1, Ubac2, Aox1, Tbc1d2b, Hmces, Dab2ip, Sh2d1a, Pus7, Dnase1l1, Ap3s1, Usp38, Tlcd2, S100a14, Spire2, Chd2,
Il12b, Atf2, Mturn, Aasdhppt, Gramd1a, Wbp11, Commd1b, Akap9, Kcnn3, Irag1, Aurkaip1, Gabpb2, Gria2, Afg1l, Tbc1d4, Spata6, Neurl1b, Trappc6a, Dcaf10, Slc16a10, Mpp2, Cisd3, Aanat, Slc45a1, Acp3,
Uck1, Polr2d, Plxnb3, Zbtb9, Nipsnap3b, Gtf2h2, Nectin1, Atp8a1, Ano10, Peli3, Thap4, Rangrf, Eri3, Tuba1c, Efnb1, Nifk, Fbxw4, Efna2, Entpd1, Ddx46, Larp7, Ptprz1, Sdc1, Nap1l2, Sycp3,
Cnot9, Smg5, Dhtkd1, Ccdc150, Kbtbd7, Mterf4, Sema3e, Tpd52l1, Castor1, Ctsd, Eya4, Ppp2r5e, Dmrtc1a, Daglb, Lypd1, Jakmip3, Rara, Slc67a1, Zcchc14, Poc1b, Cntnap5a, Ccdc112, Yipf2, Gtpbp3, Tm9sf2,
Il2rb, Tspan5, Rsbn1, Klk11, Pole3, Kcna5, Fv1, Syt6, Bcl6b, Pld1, Agpat3, Cftr, Vwce, Rassf7, Gm9, Kcnd2, Usp42, Dscc1, Atg16l2, Rfx7, Trbv1, Tmem45a, Ctif, Tgm6, Timeless,
Tmem214, Timm50, Tdp1, Bms1, Bcas2, Mxra7, Gtf3c4, Ppfia2, Idh3g, Dennd4a, Tmem278, Mpp4, Dnah10, Mfsd2a, Naa12, Taf6l, Kremen2, Ddx51, Tmprss2, Ubiad1, Fer1l5, Ppp1r16a, Mphosph6, Xpnpep1, Ran,
Nek6, Adh5, Klhl2, Daam2, Ywhaq, Saraf, Psapl1, Zfyve28, Arrdc4, Stil, Map2k1, Ube4a, Sox6, Vdac3, H2bc3, Tspan15, Gm20479, Adam5, Tmem140, Ctse, 9330161L09Rik, Alox15, Tmem40, Hexd, Dffb,
Nabp2, Rasa4, Glb1l2, Alkbh4, 2410137M14Rik, Lcn9, Fas, Tmem43, Slc7a3, Trim45, Nudt7, Fzr1, Ift46, Lpin1, Cad, Tmem53, Stk32a, Ss18l2, Tmem70, Cdc73, Rita1, Rbpj, P3h3, Sit1, Tlr5,
Slc25a4, Sort1, Atp5mc1, Fkbp10, Aen, Aox4, Traj6, Zbtb40, Thoc7, Ryr3, Decr1, Cd7, Adamts6, Zdhhc7, Cerk, Slc52a2, Cd300a, Nkx1-2, Etf1, Gm5784, Notch4, Pacsin2, Tent2, Zfp946, Glmp,
Hnrnpf, Ptpn9, Cops6, Emc1, 1700018B08Rik, Vstm2a, Tor2a, Stk39, Sema6b, Coq6, Hoxb5, Tnfrsf13c, Frmpd4, Sar1b, Ecpas, Tbrg1, Gpr158, Dpm1, Tpsb2, Ube2v2, Rab2a, Tor1aip2, Zmynd12, Il34, Xrcc4,
Apbb3, Mcam, Cyb5d2, Ppp1cb, Chrne, Cic, Grin3a, Itgb7, Mapt, Obp2b, Ccnb2, Leng9, Fzd6, Rrm2, Diaph2, Bex2, Ranbp10, Tank, Myo18a, Spata31d1e, Slc23a4, Arl6ip6, Cilk1, Higd1c, H2ac1,
Slc25a5, Mien1, Crtac1, Poglut2, Tmem150c, Fgf20, Zmynd11, Syndig1l, Mcm7, Ggt7, Bcl3, Rmnd5a, Ylpm1, Tvp23a, Sdf2, Stx3, Dhx29, Gabra2, Gja4, Kif1b, Flacc1, Avpr1b, Prpsap2, Lin7a, Cdkn1c,
Ddx39b, Ckb, Sfrp1, Prrg4, Myadml2, Zpbp2, Dhx36, Lpar5, Gabrb3, Ripply2, B4galt4, Smchd1, Parp10, Greb1, Pnn, Rsad2, Pnma2, H2az1, Eif4g2, Arvcf, Ddx3x, Ddx19a, Bop1, Adora1, Dazl,
Sugp1, Neurl4, Slc27a4, Ahsa1, Csnk1d, Wrnip1, Gsc, Glmn, Pdlim1, Exo1, Piwil1, Abcd1, Hsd17b3, Prrc2a, H2ac25, Dnajb4, St8sia4, Tst, Rpl18a, Mrpl57, Zfp326, Thoc1, Ldc1, Astn1, Myl7,
Dchs2, Gin1, Zfp335, Hspb2, Zbed6, Lyplal1, Camkk2, Gstm4, Mrs2, Use1, Sdhd, Ldlrap1, Xylb, Cyp1b1, Nptx1, Slf1, Poli, Rsl24d1, Zfp770, A330070K13Rik, Chst5, Wrap53, Gm21985, Sult5a1, Cep250,
Shpk, Shisa3, Armc6, Ezr, Rgs2, Tufm, Socs7, Eif3d, Actrt3, Slc18b1, Sobp, Enpp1, Egln1, Idh1, Wdr5, Dlx3, Ube2w, Cd5, Slc22a17, Zfp618, Tmem87b, Bola1, Dhx15, Kdm5b, Nup88,
Vgll4, Ephb3, Eva1a, Wdhd1, Emx2, Tmco1, Gdi2, Gm11037, Cip2a, Ppib, Zfp707, Unc50, Hikeshi, Carhsp1, Arf2, Shank2, Miga1, Grik4, Ate1, Gabrd, Frem1, Cldn4, Krt33b, Gng12, Clec2m,
Tial1, Ano9, Nfkbiz, Slc10a7, Rpl35a, Cap2, Rab11b, Serinc1, Wdr76, Rbak, Gins2, Nadk, Adprm, Mrps23, 4930444P10Rik, Twf2, Bglap, Borcs7, Ccdc169, Cby2, Shprh, Robo3, Cherp, Dusp2, Msto1,
Entrep1, Nhs, Slit2, Ptgs1, Cdkn1b, Gpr39, Dcun1d4, Trp53tg5, Chfr, Polr2j, Eif4h, Slc5a1, Gphr, Rhbdd3, Il4, Mtx1, Slc25a2, Tgfa, Hspa4, Erich4, Trpm3, Bnc1, Msl2, Gdf11, Frem3,
Bbs12, Strn4, Msh5, Srd5a1, Stk38l, Slc35e2, Kras, Plagl1, Aurkb, Ldhd, Tasp1, Dennd2a, Naga, H2ac8, Zyg11b, Xlr3c, Rps3, Adamts9, Atp13a3, Rhd, Atxn7l1, Mthfd2, Atp2b2, Metap1, Emg1,
Tmem243, Snn, Ank1, Zfp275, Cnpy1, Hhat, Stard3, Mfge8, Pls1, Afp, Pitpnm3, Gask1a, Kif20a, Dnajc13, Agbl5, Icam4, Krt5, H2ac11, Lrrc63, Apba1, Mgat5b, Taf6, Clns1a, Fkbp8, Mrpl28,
Mark1, Amigo2, Pitx1, Lrtm2, Lss, Bbs7, Spsb2, Clip1, Hrk, Btg3, Mab21l3, Acot1, St3gal6, Dsp, Edc4, Mypop, Pex5l, Megf6, Pgp, Abo, Zfp810, Cfap52, Cldn18, Gprc5a, Lyrm9,
Krtap10-22, Pmp22, Surf4, Smim41, Zwint, Zfp82, Ndufv2, Kcnk2, Amfr, Gm8032, Abra, Cnnm1, Npffr2, Tmem223, Prickle3, Ecel1, Agbl4, Prrt1b, Dbi, Nphp1, Slc1a6, Sntg1, Timm44, Scd3, Adamts1,
Zfp644, L3mbtl2, Gm11444, Sytl1, Ppm1m, Ranbp2, Aggf1, Ccdc186, Rnf170, Ankrd42, Alpl, Etnk2, Metap1d, Tbc1d32, D2hgdh, Atad3a, Uba5, Gsap, Rimbp2, Nedd4l, Gdi1, Gnaq, Mllt6, Pla2g6, Riok1,
Sowahd, Ehd2, Slc35g1, Nherf2, Lrp8, Coprs, Fbxl20, Zhx1, Zfp872, Carns1, Mamdc4, Eme2, Rcbtb2, Coq9, Far2, Rtl5, Acox1, Nemp1, Fbxw7, Hnf1a, Atp5pd, Agap3, Zfyve19, Zfp748, Fam222a,
Polr3b, Nptxr, Gm26596, Myb, Fryl, Tbrg4, Zeb1, Mei4, Crabp2, Foxn4, Slc25a54, Chit1, Nck1, Ccdc60, Cul4b, Faim, Pfkfb3, Fam124a, Gm42669, Rps27l, Carnmt1, Cyp3a11, Map7d2, Mrpl44, Gm7276,
Tnk1, Rilpl1, Ing3, Xrcc5, Msantd2, B3gat3, Stxbp5, Hjurp, Vpreb1a, Ccr10, Acot7, Nagk, Gm28308, Ntmt1, Tnni3, Crip2, Fam98c, Bsdc1, Lrp6, Sel1l3, Zfp846, Polr3a, Timp4, Dnah2, Lrrfip2,
Ndfip2, Pax8, Zmynd15, Krr1, Tub, Itgad, Zfp281, Odc1, Birc3, Rtl4, Tbc1d30, Rnft2, Ndufa11, Psmb1, Sulf2, Rpl10, Creb3l2, Usp13, Map2k3, Eddm3b, Dusp16, Lmo1, Ctps1, Fbxw2, Adrb3,
Ybx1, Adgrb2, Pex7, Trav7n-6, Mrpl19, Antxrl, Oxgr1, Pgap6, Vapb, Tnnt2, Mnmip1, Rusf1, Ehbp1, Rmnd1, Mettl18, Urb2, Ccdc18, Ssmem1, Cenpn, Polr2f, Trarg1, Sugt1, Brca2, Dclk1, Ogfod1,
Ctsa, Btbd19, Micos10, Cox7a2l, Ptprs, Mphosph10, Atp5po, Cep170b, Gja5, Trir, Itih5, Cd164l2, Zic1, Mdk, Poc1a, Slc4a1ap, Adamts18, Ninl, Ttc14, Fhl4, Cnot1, Pdlim5, Nelfb, Stx16, Ccdc43,
Fktn, Ly6h, Nmt1, Bbof1, Spaca9, Ttpal, Dock1, Pcbp2, Rab44, Ncs1, Atpaf1, Mpdu1, Nfil3, Akp3, Nceh1, Unc5a, Alg9, Arhgef6, Pex16, Espn, Tln2, Plcxd2, B4galnt2, Dph5, Ppp4c,
Mcidas, F2, Prc1, Clasp1, Atl1, Osbpl2, Boll, Timm10b, Rab40b, Arrdc5, Prr29, Gm5617, Cimip2c, Ccdc30, Ero1b, Wdr25, Slc9a2, Gtf2h5, Prop1, Dennd2b, Zfp871, Mrps7, Gm6812, Cacng5, 4930544D05Rik,
Coa3, Dctn1, Plaat5, Fbxl16, Ccdc120, Enpp4, Csnk1g3, Slc35f3, Usp50, Zfp106, Arih2, Ncam1, Atp5f1a, Klf2, Fst, Zfp341, Kctd8, Zfp111, Nxph1, Gm1110, Gdpd4, Sun2, Ptcd3, Osbp2, Gcdh,
Yars1, Fam184a, Dnase1l3, Gdap1, Frem2, Ascl4, Mest, Dyrk2, Ikbke, Hmgb3, Uaca, Rpgrip1l, Eif5, Atp10d, H2ac6, Chrna1, Txnrd3, Trpc7, Chaf1b, Ghdc, Sf3b6, Drc10, Nipbl, Cd274, Klhl17,
Mgat4b, Ptov1, Fah, Gjb4, Lamc2, Aadat, Nphp4, Prrt4, Ssbp3, Sec22a, Il1r1, Atxn7l3, Lgals3, Slc4a8, Ccl25, Foxp3, Atl2, Wasl, Maml3, Asphd2, Gm20379, Esco1, Mrpl17, Htra2, Mylip,
Ppp3ca, Nipal2, Gm20441, Arl5c, Isy1, Lrrc8c, Gzf1, B4galt5, Rbbp4, Ddx6, Tescl, Brd4, Celf1, Ntrk1, Ppp6r1, Rusc1, Nudt9, Pgm2, Golt1b, Slc37a4, Zfyve21, Tubgcp4, Optc, Adamtsl4, Htr1f,
Uggt1, Mks1, Wwc2, Cenpf, Atp9b, Drd5, Syt8, Lim2, Tbr1, Ska3, Gpr139, Krt79, Epha5, Trh, Gck, Gls2, Renbp, Cnn2, Paqr5, Bcap31, Fam240a, Tut7, Eif4a1, Lipa, Etl4,
Chp1, Caskin1, Cbfb, B4galt3, Anapc2, Ace, Cacna1e, Sephs2, Art5, Mynn, Cox6c, Psma1, Ptchd1, Acox2, Lama1, Dll4, Antxr2, Cth, Slc31a2, Rps16, Il11, Tanc2, Syce1l, Psors1c2, Terf2ip,
Thnsl1, Bcl6, Akna, Aco2, Ripor1, Col16a1, Cdx1, Rem1, Slc22a23, Ezh2, Gm5105, Gm9955, Cfap97, Fbrsl1, Cebpz, Fig4, Cltb, Fsd1l, Serf1, Gys1, Des, Pop5, Postn, Zcchc13, Smad4,
Nt5c2, Stxbp4, Cep72, Gnptab, Alk, Rsu1, Cox6b2, Mcc, Fam120a, Pcdh1, Hmbox1, Slc1a5, Ttc28, Lrsam1, Cmklr1, Alb, Usf2, Pex19, Ntn1, Iqsec1, Kif21b, Parg, Duxf4, Myo1e, Slc9d1,
Senp6, Prdx2, Tmem64, Mid1ip1, Ltf, Gtpbp10, Npl, Rasl10b, Socs1, Dnajc19, Galnt13, Ift80, Rnf144b, Insrr, Riox2, Txndc2, Mov10l1, Zdhhc21, Abcb7, Fbxo21, Ak2, Dcun1d3, Smpd4, Ogdh, Acot2,
Foxo6, Ackr3, Cebpzos, Aebp1, Scarb1, Ppm1l, Ache, Synrg, Vsig8, Apbb2, Cep44, Fhip1b, Bcl2, Atxn2l, Ndst3, Gm19684, Mfsd12, Myo3a, Rbm24, Tmod2, Crmp1, Atp6v0e, Esyt1, Odad3, Sptbn4,
Npat, Trpc3, Mrpl43, Mlxip, Klhl10, Sec24d, Msh4, Ints13, Or8k17, Dnal4, Kctd10, Klhdc8b, Accs, Fgfr1op2, Zdhhc6, Rnf26, B4galnt3, Ppl, Gm20518, Prrc2c, Nup155, Plekhb2, Fbln5, Ndor1, Cndp2,
Rabep2, Psen1, Kif17, Aars1, Taf10, Ercc4, Erp44, Anks3, Osbpl9, Phf20, Abl2, Pax6, Asnsd1, Kifc2, Upf3a, Mgat3, Pqbp1, Ints2, Tdrp, Mxd1, Mmab, Mfsd11, Ccdc71l, Foxb1, Nfatc3,
Mapkapk5, Vps13c, Elfn1, Prpf6, Ube2n, Vkorc1, Lyset, Copz2, Sec31b, Ccne2, Cdh8, Cers4, Gipc3, Oxsm, Angptl8, Cxcl3, Adcy9, Arglu1, Rad52, Cfap161, Dipk2b, Srpk2, Pfkfb1, Trp53inp2, Scn8a
